regulation of microvillus length
Gallus gallus, Gene Ontology annotations

A process that modulates the length of a microvillus.

Identifier: GO:0032532
Parent terms: is a regulation of microvillus organization; is a regulation of cell projection size
Aspect: biological process
Evidence codes: IEA electronic annotation

Genes annotated directly (2):
- CDHR2 (cadherin related family member 2): involved in, IEA
- VIL1 (villin 1): involved in, IEA
